Bacterial 50S ribosomal RNA (Bact 50S rRNA)
Therapeutic Target Database, successful target

Function: Protein L1 is also a translational repressor protein, it controls the translation of the L11 operon by binding to its mRNA.

Drugs by highest clinical status
Approved: Erythromycin (binder); Zithromax (modulator); Retapamulin (inhibitor); Dalfopristin (binder); Troleandomycin (binder); Dirithromycin (binder); Tedizolid (modulator); Telithromycin (binder); Gentamicine sulfate (binder); Lincomycin (inhibitor); Clindamycin (binder); Josamycin (binder); Clarithromycin (binder)
Phase 3: Solithromycin (modulator); DARE-BV1
Phase 2: GSK-1399686 (modulator); BC-7013 (modulator)
Phase 1: BC-3205 (modulator)
Withdrawn from market: Roxithromycin (inhibitor)
Discontinued in Phase 3: Azithromycin/chloroquine (binder); Evernimicin (modulator); Eperezolid (modulator)
Discontinued in Phase 1: HMR-3562 (modulator)
Preclinical: RANBEZOLID HYDROCHLORIDE (modulator); RX-01-423 (modulator)
Terminated: HMR-3787 (modulator)
Investigative: Erythromycin salnacedin (modulator)
